Organism: Homo sapiens
Source: ChEA3 tissue library, colon
Content: genes co-expressed with the factor in samples of this tissue

Co-expressed genes (300):
MPL, MRE11, ANKRD26, FRA10AC1, SPICE1, RBM41, SCAPER, SREK1, PMS1, HS3ST2, RGS6, ZSCAN20, DRC11, INMT-MINDY4, HFM1, RANBP17, TTLL5, TRIM63, ZFP91-CNTF, CYP4B1, IRX6, CC2D2A, ASIP, GKAP1, MTA3,
CDC27P2, UCHL5, CTD-2616J11.11, WASHC3, CHURC1-FNTB, KATNAL2, AC008074.1, CTD-2026G22.1, GARNL3, ANGPTL5, CCDC178, RP11-40G16.1, PNLIPRP3, RP11-497J7.2, UBE3D, TTC21B, FLACC1, PTBP2, CIDEA, DRC1, RP11-169K16.8, DYDC1, DNAH14, CD5L, TSEN2,
DYNC2LI1, SLN, SFTPD, SYN2, CWF19L2, RP3-369A17.6, FAM229B, AC002985.3, AHI1, PTPN4, TBCK, SDCCAG8, GYPA, CFAP61, GULP1, CASQ1, RTTN, CES1P1, PHF20L1, SHPRH, DUSP26, MBD5, AP004289.2, ZFPM2, COX7A1,
UGGT2, VTI1A, TBC1D19, VPS13B, ILF2P1, POLQ, MORN1, ZNF573, TBC1D5, ZBTB20, THADA, PRKN, ZRANB3, RP11-1264N5.1, TAS2R4, CEP290, OLFM3, FSD1L, RALYL, UPF2, TBC1D32, TUT4, CUTC, HAUS3, ANKRD36B,
GPATCH2L, MAGI1, TNNT3, ZNF283, FERRY3, METTL15, EHBP1, AURKC, ANKRD36C, ESYT3, LA16C-431H6.6, ANKRD36, MARCHF10, THPO, MARK3P1, NSMCE2, RALGAPA1P1, TAS2R30, ZNF519, HDAC8, SMAD2, SPAG7, CEP295, PSD, AFG2A,
RP11-320P11.1, ZNF407, GPATCH2, RPL9P16, RFTN2, FXYD6-FXYD2, VIT, CPLANE1, SUMO1P4, MTBP, FAM161A, SMIM43, LRBA, INSYN2A, VWDE, LRRC34, RP11-641A6.5, HMGA2, CNTNAP3B, ZNF326, MMS22L, RP11-424I3.1, AP004289.1, SLC24A1, GARIN1B,
C6orf163, SLC5A7, CNTLN, CFAP70, KRABD1, PDE1A, ATG10, TMEM67, OR51B6, DDX18P1, TAS2R31, TAS2R50, SMG1P1, ZKSCAN7, ZNF169, DYM, TAS2R18P, CDC73, IL1RAPL1, FABP4, HNRNPRP1, SUPT20H, TOR1AIP1, AC018463.4, OR51A10P,
TDRD3, RP11-472I20.6, DST, AK9, C1GALT1P1, GABPB1, NME6, ZNF551, PPP1R14A, OR51K1P, OR51I1, TTLL7, HSPD1P11, RP11-451F14.1, RAP1A, RUNDC3B, PFN1P2, RP11-673D15.8, OR51J1, SMYD4, RASGEF1C, AP004290.1, N4BP2L2, AC159540.14, OR51Q1,
DLEU1, RGS17, OR52D1, RPL23P4, PRR19, KRT8P4, AC092881.1, SCN4A, AC005042.2, RPL17P17, OR51M1, ZGRF1, UBR5, TAS2R46, CNTNAP3, OR7A19P, AC013410.1, ELP4, INTS8, TAS2R3, ATRX, ZNG1C, CCDC18, ALOX12P2, CDKAL1,
OR51I2, ST7L, RP11-1023L17.1, PDS5B, TMPRSS11D, MTHFD2L, BRWD1, AL590235.1, MTCL3, TATDN1P1, TSGA10, ABRAXAS1, ARPC4-TTLL3, POLR3DP1, LRRIQ1, ZNF652P1, ATAD2B, TACR3, CEP83, ZNF225, CCDC66, RP11-343C2.10, LUC7L3, ACACA, OR13K1P,
MYL2, OR4F3, GLIPR1L1, ALMS1, RBM17P2, TRMT11, RBM12B, CCDC191, ZFP37, GPR22, MUSK, FBXO22, OR51B3P, RP11-268G12.2, MAGOHB, GPR135, CABYR, CYP19A1, DHX36, STXBP4, AC104389.31, TVP23C, SPEF2, AC005477.1, AC069063.2,
VPS13A, THSD7B, ADGRV1, PHIP, AQP7P2, LOXHD1, AQP7P3, USP6NL, RP11-25J3.2, RP11-93M12.1, VASH2, GRIN2B, STXBP5L, SYT5, FAM13C, SLC60A2, ZNF658, OR13H1, RP11-15K19.2, TATDN3, PLCB1, C7, GDAP1, TAS2R43, EMSY

Transcription factor: ZNF221 (zinc finger protein 221)
